Organism: Homo sapiens
Source: Probes & Drugs

Targets (4):
- MAPT (microtubule associated protein tau): biochemical pActivity 5.15
- TP53 (tumor protein p53): biochemical pActivity 4.82
- FTL (ferritin light chain): biochemical pActivity 5.4
- POLB (DNA polymerase beta): biochemical pActivity 4.7

Compound: WAY-330434
